hemorrhagic fever with renal syndrome
Homo sapiens, Harmonizome dataset GAD Gene-Disease Associations

A viral infectious disease that is a hemorrhagic fever, located_in kidney, has_material_basis_in Hantaan virus, has_material_basis_in Dobrava-Belgrade virus, has_material_basis_in Seoul virus, or has_material_basis_in Puumala virus, which are carried and transmitted_by rodents. The infection has_symptom headache, has_symptom fever, has_symptom muscle pains, has_symptom facial flush, has_symptom petechiae, has_symptom hemorrhagic features, has_symptom proteinuria, and has_symptom renal failure. (Human Disease Ontology, DOID_11266)

Set type: disease
Association: gene-disease associations curated from genetic association studies
Measurement: genetic association by data aggregation from genome-wide association and other genetic association studies

Genes (7):
- IL1A (interleukin 1 alpha)
- IL1B (interleukin 1 beta)
- TNF (tumor necrosis factor)
- HLA-DRB1 (major histocompatibility complex, class II, DR beta 1)
- IL1R1 (interleukin 1 receptor type 1)
- ITGB3 (integrin subunit beta 3)
- HLA-B (major histocompatibility complex, class I, B)
